Organism: Caenorhabditis elegans
Source: Alliance of Genome Resources disease annotations
Evidence codes: IEA electronic annotation

Associated genes (1):
- F53F1.3 (NADP-dependent oxidoreductase domain-containing protein): implicated via orthology, IEA based on Kcnab2 (Mmu)

Disease: chromosome 1p36 deletion syndrome
A chromosomal deletion syndrome that has material basis in by deletion of the chromosome 1p36 region and is characterized by severe intellectual disability, a small head, deep-set eyes with straight eyebrows, midface hypoplasia, a broad, flat nose, a pointed chin and low-set ears.
Identifier: DOID:0060410
Synonyms: 1p36.33 deletion; 1p36 deletion syndrome; chromosome 1, 1p36 deletion syndrome; chromosome 1p36 deletion syndrome, distal; deletion 1p36; monosomy 1p36
Parent terms: is a chromosomal deletion syndrome
